# glycine import across plasma membrane

Organism: Gallus gallus
Source: Gene Ontology annotations
Aspect: biological process
Evidence codes: IBA biological aspect of ancestor; IEA electronic annotation

The directed movement of glycine from outside of a cell, across the plasma membrane and into the cytosol.

Genes annotated directly (4):
- SLC6A9 (solute carrier family 6 member 9): involved in, IBA; IEA
- LOC100859837 (sodium-dependent proline transporter-like): involved in, IBA
- SLC6A14 (solute carrier family 6 member 14): involved in, IBA
- SLC6A20 (solute carrier family 6 member 20): involved in, IEA

Identifier: GO:1903804
Synonyms: glycine import into cell
Parent terms: is a glycine transport; is a amino acid import across plasma membrane; is a carboxylic acid transmembrane transport
